Set: MYC (part 3 of 3)
Species: Homo sapiens
Database: Harmonizome dataset ChEA Transcription Factor Targets
Description: v-myc avian myelocytomatosis viral oncogene homolog. The protein encoded by this gene is a multifunctional, nuclear phosphoprotein that plays a role in cell cycle progression, apoptosis and cellular transformation. It functions as a transcription factor that regulates transcription of specific target genes. Mutations, overexpression, rearrangement and translocation of this gene have been associated with a variety of hematopoietic tumors, leukemias and lymphomas, including Burkitt lymphoma. There is evidence to show that alternative translation initiations from an upstream, in-frame non-AUG (CUG) and a downstream AUG start site result in the production of two isoforms with distinct N-termini. The synthesis of non-AUG initiated protein is suppressed in Burkitt's lymphomas, suggesting its importance in the normal function of this gene. [provided by RefSeq, Jul 2008] (NCBI Entrez Gene Database, 4609)
Link: http://www.ncbi.nlm.nih.gov/gene/4609
Set type: transcription factor
Association: target gene-transcription factor associations from low-throughput or high-throughput transcription factor functional studies
Measurement: association by data aggregation

Genes, continued:
QRICH1, QRICH2, QRSL1, QSER1, QSOX2, QTGAL, QTMAN, QTRT1, QTRT2, R3HDM1, R3HDM2, RAB10, RAB11A, RAB11FIP2, RAB11FIP4, RAB11FIP5, RAB13, RAB14, RAB15, RAB17, RAB18, RAB1A, RAB1B, RAB21, RAB23,
RAB24, RAB25, RAB26, RAB27A, RAB27B, RAB28, RAB29, RAB2A, RAB2B, RAB30, RAB31, RAB33A, RAB34, RAB35, RAB37, RAB3A, RAB3B, RAB3D, RAB3GAP2, RAB40B, RAB40C, RAB4A, RAB4B, RAB5C, RAB5IF,
RAB6A, RAB7A, RAB8A, RAB8B, RAB9A, RABEP1, RABEPK, RABGAP1, RABGGTA, RABGGTB, RABIF, RABL3, RAC2, RAC3, RACGAP1, RACK1, RAD1, RAD18, RAD23A, RAD23B, RAD50, RAD51, RAD51AP1, RAD51C, RAD52,
RAD54B, RAD54L, RAD9A, RAD9B, RADIL, RAE1, RAF1, RAG1, RAI1, RAI14, RALA, RALB, RALBP1, RALGAPA1, RALGAPA2, RALGDS, RALY, RAMAC, RAMP3, RAN, RANBP1, RANBP17, RANBP2, RANBP3, RANBP3L,
RANBP9, RANGAP1, RANGRF, RAP1B, RAP1GAP2, RAP1GDS1, RAP2A, RAP2B, RAP2C, RAPGEF6, RARB, RARG, RARS1, RASA2, RASA3, RASAL2, RASEF, RASGEF1A, RASGEF1B, RASGEF1C, RASGRP2, RASIP1, RASL10A, RASL11A, RASL11B,
RASSF1, RASSF2, RASSF3, RASSF8, RAVER1, RAX, RB1, RB1CC1, RBAK, RBBP4, RBBP5, RBBP6, RBBP7, RBBP8, RBCK1, RBFA, RBFOX2, RBKS, RBL1, RBM10, RBM12B, RBM14, RBM15, RBM18, RBM19,
RBM26, RBM28, RBM3, RBM34, RBM38, RBM39, RBM4, RBM43, RBM45, RBM48, RBM4B, RBM5, RBM7, RBM8A, RBMX, RBMXL2, RBP7, RBPMS, RBSN, RBX1, RC3H1, RCAN1, RCAN2, RCAN3, RCBTB1,
RCBTB2, RCC1, RCC1L, RCC2, RCCD1, RCE1, RCL1, RCN1, RCOR2, RCOR3, RDH10, RDH11, RDH13, RDH16, RDH5, RDH8, RDM1, RDX, RECQL, RECQL4, REEP1, REEP3, REEP5, REEP6, REG1A,
REL, RELA, RELCH, RELL2, RELT, RENBP, REPIN1, REPS1, REPS2, RER1, RERG, REST, RETREG1, RETREG3, RETSAT, REV1, REX1BD, REXO1, REXO2, REXO4, RFC1, RFC2, RFC3, RFC4, RFESD,
RFK, RFTN1, RFWD3, RFX1, RFX2, RFX3, RFX5, RFX7, RFXAP, RGL1, RGMA, RGMB, RGR, RGS10, RGS13, RGS14, RGS16, RGS18, RGS19, RGS2, RGS20, RGS3, RGS5, RGS9BP, RHAG,
RHBDD3, RHBDF1, RHBDF2, RHCG, RHD, RHEB, RHEBL1, RHOA, RHOB, RHOBTB2, RHOF, RHOG, RHOH, RHOJ, RHOT1, RHPN1, RIBC1, RIBC2, RIC8A, RIC8B, RIDA, RIF1, RILPL2, RIMKLB, RIMOC1,
RIMS1, RIMS3, RIN1, RIN2, RING1, RINL, RIOK1, RIOK2, RIOK3, RIOX1, RIOX2, RIPK1, RIPK3, RIPPLY2, RIPPLY3, RITA1, RLBP1, RLIM, RLN1, RLN2, RLN3, RMDN3, RMI1, RMI2, RMND1,
RMND5A, RMND5B, RMP64, RNASE4, RNASEH1, RNASEH2A, RNASEH2B, RNASEH2C, RNASEK, RND1, RND2, RND3, RNF10, RNF113A, RNF114, RNF121, RNF122, RNF123, RNF125, RNF126, RNF13, RNF130, RNF135, RNF138, RNF139,
RNF14, RNF141, RNF144A, RNF144B, RNF145, RNF151, RNF166, RNF167, RNF168, RNF169, RNF17, RNF170, RNF183, RNF185, RNF187, RNF19A, RNF2, RNF20, RNF207, RNF208, RNF215, RNF25, RNF32, RNF34, RNF39,
RNF4, RNF40, RNF41, RNF43, RNF44, RNF5, RNF6, RNF7, RNF8, RNFT1, RNH1, RNMT, RNPC3, RNPEP, RNPEPL1, RNPS1, RO60, ROBO1, ROBO3, ROBO4, ROGDI, ROMO1, ROPN1L, RORA, RORC,
RPA1, RPA2, RPAIN, RPAP1, RPE, RPF1, RPF2, RPGRIP1, RPGRIP1L, RPIA, RPL10, RPL10A, RPL11, RPL12, RPL13, RPL13A, RPL14, RPL15, RPL17, RPL18, RPL18A, RPL18AP3, RPL19, RPL21, RPL22,
RPL22L1, RPL23, RPL23A, RPL24, RPL26, RPL27, RPL27A, RPL28, RPL29, RPL3, RPL30, RPL31, RPL32, RPL34, RPL35, RPL35A, RPL36, RPL36A, RPL36AL, RPL37, RPL37A, RPL38, RPL39, RPL4, RPL41,
RPL5, RPL6, RPL7, RPL7A, RPL7L1, RPL7P3, RPL8, RPL9, RPLP0, RPLP1, RPLP2, RPN1, RPN2, RPP14, RPP21, RPP25, RPP25L, RPP30, RPP38, RPP40, RPRD1B, RPRD2, RPRM, RPRML, RPS10,
RPS11, RPS12, RPS13, RPS14, RPS15, RPS15A, RPS16, RPS17, RPS18, RPS19, RPS19BP1, RPS2, RPS20, RPS21, RPS23, RPS24, RPS25, RPS26, RPS27, RPS27A, RPS27L, RPS28, RPS29, RPS3, RPS3A,
RPS4X, RPS4Y1, RPS5, RPS6, RPS6KA1, RPS6KA2, RPS6KB1, RPS6KC1, RPS7, RPS8, RPS9, RPSA, RPTOR, RPUSD2, RPUSD4, RRAGA, RRAGB, RRAGC, RRBP1, RRM1, RRM2, RRM2B, RRN3, RRP12, RRP15,
RRP1B, RRP7A, RRP8, RRP9, RRS1, RS1, RSAD1, RSBN1, RSL1D1, RSPH1, RSPH3, RSPO3, RSPO4, RSPRY1, RSRC1, RSRC2, RSU1, RTCA, RTCB, RTEL1, RTF2, RTL3, RTL4, RTL5, RTL8C,
RTL9, RTN2, RTN3, RTN4, RTN4IP1, RTN4RL1, RTN4RL2, RTP2, RTRAF, RUBCNL, RUFY1, RUMY1, RUNDC3A, RUNDC3B, RUNX1, RUNX3, RUSC2, RUVBL1, RUVBL2, RWDD1, RWDD3, RWDD4, RXFP4, RXRA, RXRB,
RXRG, RYBP, S100A13, S100A3, S100B, S100PBP, S1PR2, SAA1, SAA2, SAA3P, SAC3D1, SACK1D, SACK1E, SACK1G, SAE1, SAFB, SAFB2, SALL1, SALL3, SALL4, SAMD10, SAMD12, SAMD4A, SAMD4B, SAMM50,
SAP18, SAP30BP, SAPCD2, SAR1B, SARAF, SARDH, SARNP, SARS1, SARS2, SART1, SART3, SASS6, SATB1, SATB2, SAV1, SBDS, SBNO1, SBNO2, SBSN, SBSPON, SCAF11, SCAF4, SCAMP3, SCAMP4, SCAND1,
SCAND3, SCAPER, SCARA3, SCARB1, SCARB2, SCARNA6, SCD, SCD5, SCFD2, SCG2, SCGN, SCHIP1, SCLY, SCN7A, SCN9A, SCNM1, SCNN1A, SCO1, SCOC, SCP2D1, SCPEP1, SCRG1, SCRIB, SCRT1, SCUBE1,
SCUBE2, SCUBE3, SCYL1, SCYL3, SDAD1, SDC1, SDC2, SDCBP, SDCCAG8, SDF2, SDF2L1, SDF4, SDHAF3, SDHD, SDK1, SDK2, SDR16C5, SDR39U1, SDR42E1, SDR9C7, SEC11A, SEC11C, SEC13, SEC14L1, SEC14L2,
SEC16A, SEC22C, SEC23A, SEC23IP, SEC24A, SEC24B, SEC24C, SEC24D, SEC61A1, SEC61A2, SEC61B, SEC61G, SEC62, SECISBP2, SECISBP2L, SECTM1, SEH1L, SEL1L, SELENBP1, SELENOH, SELENOI, SELENOK, SELENOP, SELENOS, SELENOT,
SELENOW, SELPLG, SEMA3A, SEMA3D, SEMA3G, SEMA4D, SEMA4F, SEMA5A, SEMA5B, SEMA6A, SENP1, SENP2, SENP3, SENP5, SENP6, SENP7, SENP8, SEPHS1, SEPHS2, SEPTIN2, SEPTIN7, SERAC1, SERBP1, SERF1A, SERINC1,
SERINC5, SERP1, SERP2, SERPINA1, SERPINA10, SERPINA13P, SERPINA6, SERPINB11, SERPINB6, SERPINB9, SERTAD2, SESN2, SET, SETBP1, SETD3, SETD4, SETD5, SETD6, SETD7, SETD9, SETDB1, SETMAR, SF1, SF3A1, SF3A2,
SF3B1, SF3B2, SF3B3, SF3B4, SF3B5, SFI1, SFMBT1, SFMBT2, SFN, SFPQ, SFRP2, SFRP4, SFSWAP, SFT2D2, SFT2D3, SFTPD, SFXN1, SFXN2, SFXN5, SGCB, SGCD, SGF29, SGK1, SGK2, SGMS1,
SGO1, SGO2, SGPL1, SGPP1, SGSM1, SGSM2, SGTA, SH2B1, SH2B2, SH2B3, SH2D4B, SH2D6, SH2D7, SH3BGRL, SH3BGRL3, SH3BP2, SH3BP4, SH3BP5, SH3BP5L, SH3GL1, SH3GL2, SH3GL3, SH3GLB1, SH3RF2, SH3TC1,
SHANK3, SHARPIN, SHB, SHBG, SHC1, SHC2, SHC4, SHCBP1, SHCBP1L, SHFL, SHH, SHISA6, SHISAL2A, SHKBP1, SHMT1, SHMT2, SHOX2, SHPK, SHQ1, SHROOM3, SI, SIAH1, SIAH2, SIDT1, SIGMAR1,
SIK1, SIK2, SIL1, SIM1, SIN3A, SINHCAF, SIPA1, SIPA1L1, SIPA1L2, SIPA1L3, SIRAL1, SIRPB1, SIRT1, SIRT2, SIRT3, SIRT4, SIRT5, SIRT7, SIVA1, SIX1, SIX2, SIX3, SIX5, SIX6, SKA1,
SKA2, SKA3, SKIC3, SKIC8, SKIDA1, SKOR1, SKP1, SKP2, SLA2, SLAMF6, SLBP, SLC10A1, SLC10A7, SLC11A1, SLC12A2, SLC12A4, SLC12A6, SLC12A7, SLC12A8, SLC12A9, SLC13A3, SLC13A5, SLC14A1, SLC16A1, SLC16A13,
SLC16A3, SLC16A4, SLC16A6, SLC16A7, SLC17A6, SLC17A7, SLC17A9, SLC18A1, SLC18A3, SLC18B1, SLC19A1, SLC19A2, SLC1A2, SLC1A4, SLC1A5, SLC1A6, SLC20A1, SLC20A2, SLC22A15, SLC22A23, SLC22A3, SLC22A8, SLC23A1, SLC23A2, SLC25A1,
SLC25A10, SLC25A11, SLC25A13, SLC25A15, SLC25A17, SLC25A19, SLC25A22, SLC25A23, SLC25A25, SLC25A26, SLC25A28, SLC25A29, SLC25A3, SLC25A31, SLC25A32, SLC25A33, SLC25A35, SLC25A36, SLC25A37, SLC25A38, SLC25A39, SLC25A4, SLC25A40, SLC25A42, SLC25A5,
SLC25A51, SLC25A52, SLC25A6, SLC26A2, SLC26A4, SLC26A6, SLC26A8, SLC27A1, SLC27A2, SLC27A4, SLC28A1, SLC28A3, SLC29A1, SLC29A2, SLC2A1, SLC2A10, SLC2A3, SLC30A1, SLC30A10, SLC30A4, SLC30A5, SLC30A6, SLC30A7, SLC32A1, SLC33A1,
SLC33A2, SLC34A2, SLC34A3, SLC35A4, SLC35B1, SLC35B3, SLC35B4, SLC35C1, SLC35D1, SLC35D2, SLC35D4, SLC35E1, SLC35E2B, SLC35E3, SLC35E4, SLC35F2, SLC35F4, SLC35F5, SLC35G1, SLC35G6, SLC35H1, SLC38A1, SLC38A10, SLC38A2, SLC38A4,
SLC38A8, SLC39A1, SLC39A10, SLC39A11, SLC39A13, SLC39A14, SLC39A3, SLC39A6, SLC39A7, SLC39A8, SLC3A2, SLC41A1, SLC41A2, SLC43A1, SLC43A2, SLC43A3, SLC44A2, SLC44A4, SLC44A5, SLC45A1, SLC46A1, SLC48A1, SLC49A4, SLC4A1AP, SLC4A3,
SLC4A7, SLC4A9, SLC50A1, SLC52A1, SLC5A1, SLC5A10, SLC5A11, SLC5A2, SLC5A3, SLC5A5, SLC5A6, SLC5A7, SLC5A8, SLC61A1, SLC66A2, SLC6A15, SLC6A2, SLC6A6, SLC6A9, SLC71A1, SLC71A2, SLC75A1, SLC7A1, SLC7A13, SLC7A3,
SLC7A5, SLC7A6, SLC7A6OS, SLC7A7, SLC8A1, SLC8A2, SLC9A1, SLC9A4, SLC9A5, SLC9A8, SLC9B1, SLC9B2, SLCO1A2, SLCO5A1, SLFN12, SLIRP, SLIT1, SLIT2, SLITRK1, SLITRK3, SLITRK6, SLN, SLTM, SLX1B, SLX4,
SLX4IP, SLX9, SMAD1, SMAD2, SMAD3, SMAD4, SMAD5, SMAD6, SMAD7, SMARCA2, SMARCA4, SMARCA5, SMARCAD1, SMARCB1, SMARCC1, SMARCD1, SMARCD2, SMARCD3, SMARCE1, SMC1A, SMC1B, SMC2, SMC4, SMC6, SMCO2,
SMCO4, SMCR8, SMDT1, SMG1, SMG5, SMG6, SMG7, SMG9, SMIM12, SMIM15, SMIM19, SMIM7, SMN1, SMN2, SMNDC1, SMOC1, SMOC2, SMPD3, SMPDL3B, SMS, SMTNL1, SMTNL2, SMUG1, SMURF1, SMURF2,
SMYD1, SMYD2, SMYD3, SMYD4, SMYD5, SNAI3, SNAP23, SNAP25, SNAP29, SNAP47, SNAPC1, SNAPC2, SNAPC3, SNAPC4, SNAPC5, SNAPIN, SNCA, SNCG, SND1, SNF8, SNHG5, SNORD60, SNRNP200, SNRNP25, SNRNP27,
SNRNP35, SNRNP48, SNRNP70, SNRPA, SNRPA1, SNRPB, SNRPC, SNRPD1, SNRPD2, SNRPD3, SNRPE, SNRPF, SNRPG, SNTB2, SNTN, SNU13, SNW1, SNX10, SNX11, SNX12, SNX13, SNX18, SNX22, SNX24, SNX3,
SNX31, SNX32, SNX4, SNX5, SNX8, SOAT1, SOCS2, SOCS3, SOCS4, SOCS5, SOCS6, SOD1, SOD2, SOHLH2, SON, SORBS1, SORBS3, SORCS2, SOS1, SOWAHC, SOX12, SOX14, SOX17, SOX18, SOX2,
SOX6, SOX8, SOX9, SP1, SP110, SP2, SP7, SP8, SPAG16, SPAG4, SPAG7, SPAG9, SPART, SPATA17, SPATA19, SPATA20, SPATA21, SPATA25, SPATA33, SPATA8, SPATS1, SPATS2, SPATS2L, SPC24, SPCS2,
SPDL1, SPDYE1, SPEF1, SPG21, SPG7, SPHK2, SPHKAP, SPIB, SPICE1, SPIDR, SPIN4, SPINDOC, SPINT1, SPINT2, SPINT4, SPIRE2, SPMAP1, SPMIP3, SPMIP4, SPNS1, SPO11, SPOCD1, SPOCK3, SPON1, SPOP,
SPOUT1, SPP2, SPPL2B, SPPL3, SPR, SPRED1, SPRING1, SPRR2D, SPRY1, SPRY2, SPRY3, SPRYD4, SPSB2, SPSB3, SPTBN1, SPTBN2, SPTLC1, SPTSSA, SPTSSB, SQLE, SRC, SRD5A1, SRD5A3, SREBF1, SREBF2,
SREK1, SRFBP1, SRGAP2, SRGAP3, SRM, SRP19, SRP54, SRPK1, SRPK2, SRPRA, SRPRB, SRRM1, SRRM2, SRRT, SRSF1, SRSF10, SRSF11, SRSF2, SRSF3, SRSF4, SRSF5, SRSF6, SRSF7, SRXN1, SS18,
SS18L1, SS18L2, SSB, SSBP1, SSBP3, SSBP4, SSC4D, SSMEM1, SSNA1, SSPN, SSR1, SSR2, SSR3, SSR4, SSRP1, SSU72, ST13, ST14, ST20, ST3GAL3, ST3GAL4, ST6GAL1, ST6GALNAC2, ST6GALNAC3, ST6GALNAC5,
ST7, ST7L, ST8SIA1, ST8SIA3, STAB1, STAB2, STAC2, STAG1, STAG3, STAM2, STAMBPL1, STAP2, STARD10, STARD13, STARD4, STARD5, STARD7, STARD9, STAT1, STAT3, STAT6, STC2, STEAP1, STIM1, STING1,
STIP1, STK10, STK11IP, STK16, STK17B, STK25, STK31, STK36, STK4, STK40, STKLD1, STMN1, STMN2, STMN3, STOML1, STOML2, STOX2, STRA13, STRADB, STRAP, STRBP, STRIP1, STRM, STRN3, STRN4,
STT3A, STT3B, STUB1, STX11, STX12, STX16, STX2, STX5, STX6, STXBP5, STYK1, STYX, STYXL2, SUB1, SUCLG1, SUCLG2, SUGP1, SUGP2, SUGT1, SULF2, SULT1C3, SULT2B1, SULT4A1, SUMF1, SUMF2,
SUMO1, SUMO2, SUMO3, SUN1, SUN2, SUPT16H, SUPT3H, SUPT4H1, SUPT5H, SUPV3L1, SURF1, SURF2, SURF6, SUSD4, SUSD6, SUV39H1, SUV39H2, SUZ12, SVIL, SVOP, SVOPL, SWAP70, SWSAP1, SWT1, SYCE1L,
SYCE2, SYCN, SYCP2, SYCP3, SYF2, SYK, SYMPK, SYN1, SYN2, SYNC, SYNCRIP, SYNDIG1, SYNGAP1, SYNGR1, SYNGR2, SYNGR3, SYNJ2, SYNM, SYNPO, SYNPO2L, SYNPR, SYPL1, SYS1, SYT11, SYT15,
SYT16, SYT4, SYT6, SYT7, SYTL2, SYVN1, SZRD1, TAAR6, TAB1, TAC4, TACC1, TACC2, TACC3, TACO1, TACR1, TACR2, TADA1, TADA2A, TADA3, TAF10, TAF11, TAF12, TAF13, TAF15, TAF1B,
TAF1C, TAF1D, TAF5, TAF5L, TAF6, TAF6L, TAF8, TAFA2, TAFA3, TAGAP, TAGLN2, TAL2, TALDO1, TAMM41, TANC1, TANC2, TANGO6, TAOK1, TARBP1, TARBP2, TARDBP, TARS1, TARS2, TARS3, TAS1R1,
TAS2R38, TASOR, TASOR2, TASP1, TATDN2, TBATA, TBC1D1, TBC1D10B, TBC1D12, TBC1D13, TBC1D14, TBC1D15, TBC1D16, TBC1D17, TBC1D2, TBC1D20, TBC1D22A, TBC1D24, TBC1D25, TBC1D2B, TBC1D32, TBC1D7, TBCB, TBCC, TBCCD1,
TBCD, TBCK, TBK1, TBKBP1, TBL1X, TBL1XR1, TBL2, TBL3, TBP, TBPL1, TBX19, TBX2, TBX3, TBXA2R, TBXAS1, TCAIM, TCAM1P, TCEA1, TCEA2, TCEA3, TCEAL8, TCEANC, TCERG1, TCF15, TCF21,
TCF25, TCF3, TCF4, TCF7L2, TCIRG1, TCL1A, TCL6, TCOF1, TCP1, TCP11L2, TCTA, TCTN3, TDH, TDP1, TDP2, TDRD1, TDRD3, TDRD6, TDRD9, TEAD1, TEAD4, TECPR2, TECR, TECRL, TEDC1,
TEF, TEFM, TEK, TEKT2, TELO2, TENM4, TENT2, TENT4A, TENT5A, TENT5B, TENT5C, TEPSIN, TERB1, TERF1, TERF2, TERF2IP, TERT, TESK1, TESK2, TESMIN, TESPA1, TEX10, TEX15, TEX19, TEX22,
TEX264, TEX36, TEX44, TEX46, TFAM, TFAP2A, TFAP2C, TFAP4, TFB1M, TFB2M, TFCP2, TFCP2L1, TFDP1, TFPI2, TFPT, TFRC, TGDS, TGFB1, TGFB1I1, TGFB2, TGFBR2, TGFBR3, TGFBRAP1, TGIF1, TGIF2,
TGIF2LY, TGM5, TGM6, TGS1, THAP1, THAP11, THAP12, THAP2, THAP3, THAP4, THAP5, THAP7, THAP9, THBS1, THBS2, THBS3, THBS4, THEM4, THEM6, THG1L, THNSL1, THOC1, THOC3, THOC6, THOP1,
THPO, THRA, THRAP3, THRB, THTPA, THUMPD1, THUMPD2, THUMPD3, THY1, THYN1, TIAL1, TICAM2, TICRR, TIGAR, TIGD5, TIMCC, TIMCCP1, TIMM10, TIMM10B, TIMM13, TIMM17A, TIMM21, TIMM22, TIMM23, TIMM29,
TIMM44, TIMM50, TIMM8A, TIMM8B, TIMM9, TIMMDC1, TIMP2, TINF2, TIPARP, TIPIN, TIPRL, TIRAP, TJP2, TK1, TK2, TKFC, TKT, TLCD1, TLCD4, TLE1, TLE3, TLE6, TLK1, TLK2, TLNRD1,
TLR6, TLR9, TLX3, TM2D2, TM2D3, TM4SF1, TM4SF20, TM6SF1, TM7SF3, TM9SF2, TM9SF4, TMA16, TMBIM4, TMBIM6, TMC6, TMC8, TMCC1, TMCC2, TMCO1, TMCO4, TMCO6, TMED1, TMED10, TMED2, TMED3,
TMED5, TMED9, TMEFF1, TMEFF2, TMEM100, TMEM101, TMEM106A, TMEM106B, TMEM107, TMEM109, TMEM11, TMEM115, TMEM116, TMEM119, TMEM121, TMEM123, TMEM125, TMEM126A, TMEM129, TMEM131, TMEM131L, TMEM132A, TMEM132E, TMEM138, TMEM140,
TMEM147, TMEM14C, TMEM160, TMEM161A, TMEM161B, TMEM165, TMEM167A, TMEM167B, TMEM168, TMEM169, TMEM17, TMEM176B, TMEM179, TMEM179B, TMEM18, TMEM183A, TMEM185B, TMEM186, TMEM190, TMEM192, TMEM196, TMEM198, TMEM201, TMEM203, TMEM208,
TMEM209, TMEM222, TMEM230, TMEM231, TMEM234, TMEM237, TMEM238, TMEM239, TMEM248, TMEM253, TMEM254, TMEM258, TMEM259, TMEM268, TMEM33, TMEM38A, TMEM39A, TMEM39B, TMEM41A, TMEM41B, TMEM42, TMEM43, TMEM44, TMEM45A, TMEM50A,
TMEM52, TMEM53, TMEM54, TMEM59, TMEM60, TMEM64, TMEM65, TMEM67, TMEM68, TMEM69, TMEM70, TMEM79, TMEM80, TMEM86A, TMEM87B, TMEM88, TMEM8B, TMEM9, TMEM97, TMF1, TMIGD1, TMOD3, TMPO, TMPRSS12, TMPRSS15,
TMSB10, TMSB4XP6, TMTC1, TMX2, TMX4, TNFAIP1, TNFAIP3, TNFAIP6, TNFRSF10B, TNFRSF12A, TNFRSF13C, TNFRSF14, TNFRSF17, TNFRSF18, TNFRSF19, TNFRSF21, TNFRSF8, TNFRSF9, TNFSF10, TNFSF11, TNFSF18, TNFSF4, TNIP2, TNNT3, TNPO1,
TNPO2, TNPO3, TNRC18, TNRC6C, TNS3, TNXB, TOB1, TOB2, TOE1, TOGARAM1, TOGARAM2, TOLLIP, TOM1L1, TOMM20, TOMM34, TOMM40, TOMM40L, TOMM6, TOMM7, TOMM70, TONSL, TOP1, TOP1MT, TOP2A, TOP2B,
TOP3A, TOP3B, TOP6BL, TOPBP1, TOPORS, TOR1AIP1, TOR1AIP2, TOR1B, TOR3A, TOR4A, TOX4, TP53, TP53I11, TP53INP1, TP53RK, TP53TG3, TP73, TPCN1, TPD52, TPD52L2, TPD52L3, TPGS1, TPI1, TPK1, TPM1,
TPM3, TPM4, TPP2, TPPP, TPPP3, TPR, TPRA1, TPRG1L, TPRKB, TPRN, TPT1, TPTE, TPTE2, TPX2, TRA2A, TRA2B, TRABD, TRADD, TRAF1, TRAF3, TRAF3IP2, TRAF4, TRAF7, TRAFD1, TRAM1,
TRAM2, TRAP1, TRAPPC1, TRAPPC11, TRAPPC12, TRAPPC13, TRAPPC14, TRAPPC2L, TRAPPC3, TRAPPC4, TRAPPC5, TRAPPC6A, TRAPPC6B, TRAPPC8, TRAPPC9, TRAT1, TREX1, TRH, TRIB1, TRIB2, TRIB3, TRIM14, TRIM15, TRIM16, TRIM16L,
TRIM2, TRIM21, TRIM23, TRIM24, TRIM25, TRIM26, TRIM27, TRIM28, TRIM31, TRIM32, TRIM33, TRIM34, TRIM35, TRIM37, TRIM39, TRIM41, TRIM43, TRIM44, TRIM46, TRIM47, TRIM52, TRIM59, TRIM65, TRIM67, TRIM69,
TRIM7, TRIM71, TRIM72, TRIM73, TRIM8, TRIP10, TRIP13, TRIP6, TRIR, TRIT1, TRMO, TRMT1, TRMT10A, TRMT10B, TRMT10C, TRMT11, TRMT112, TRMT1L, TRMT2A, TRMT44, TRMT5, TRMT6, TRMT61A, TRMT9B, TRMU,
TRNAU1AP, TRNP1, TRNT1, TRPC3, TRPC4AP, TRPM1, TRPM2, TRPM3, TRPM4, TRPM7, TRPS1, TRPV5, TRRAP, TRUB1, TRUB2, TSACC, TSC22D1, TSC22D3, TSC22D4, TSEN15, TSEN2, TSEN34, TSFM, TSG101, TSGA10,
TSHB, TSHZ1, TSHZ3, TSKS, TSKU, TSLIG1, TSLIG2, TSLIG3A, TSLIG3C, TSN, TSNARE1, TSNAX, TSPAN12, TSPAN13, TSPAN31, TSPAN32, TSPAN4, TSPAN5, TSPAN7, TSPYL4, TSR1, TSR2, TSSC4, TSSK6, TST,
TTBK1, TTC14, TTC21A, TTC23, TTC27, TTC28, TTC32, TTC33, TTC34, TTC39B, TTC4, TTC41P, TTC5, TTC7A, TTC9C, TTF1, TTF2, TTK, TTL, TTLL11, TTLL12, TTLL3, TTLL4, TTLL5, TTLL7,
TTLL8, TTPA, TTYH1, TTYH2, TTYH3, TUBA1B, TUBA1C, TUBA3C, TUBA4A, TUBA4B, TUBB, TUBB2B, TUBB3, TUBB4B, TUBB6, TUBD1, TUBGCP2, TUBGCP3, TUBGCP5, TUFM, TUFT1, TUSC3, TUT1, TUT7, TVP23B,
TWF1, TWNK, TXK, TXLNA, TXLNB, TXLNG, TXN, TXN2, TXNDC12, TXNDC15, TXNDC17, TXNDC5, TXNDC9, TXNIP, TXNL1, TXNL4A, TXNRD1, TXNRD2, TYK2, TYMP, TYMS, TYROBP, TYRP1, TYSND1, TYW1,
TYW2, TYW3, TYW5, U2AF1, U2AF1L4, U2AF2, U2SURP, UAP1, UAP1L1, UBA1, UBA2, UBA52, UBAC2, UBALD1, UBALD2, UBAP2, UBAP2L, UBASH3A, UBB, UBC, UBE2B, UBE2C, UBE2D1, UBE2D2, UBE2D3,
UBE2D4, UBE2E3, UBE2F, UBE2G1, UBE2G2, UBE2I, UBE2J2, UBE2K, UBE2L3, UBE2M, UBE2N, UBE2Q1, UBE2Q2, UBE2S, UBE2T, UBE2V1, UBE2V2, UBE3A, UBE3B, UBE3C, UBE3D, UBE4B, UBFD1, UBIAD1, UBL3,
UBL4A, UBL5, UBL7, UBLCP1, UBN1, UBOX5, UBQLN1, UBQLN2, UBQLN4, UBR1, UBR4, UBR7, UBTD2, UBTF, UBXN1, UBXN11, UBXN4, UBXN8, UCHL1, UCHL3, UCHL5, UCK2, UCKL1, UCMA, UCP2,
UCP3, UFC1, UFM1, UFSP1, UFSP2, UGCG, UGGT1, UGT1A6, UGT2B10, UGT2B11, UGT2B28, UGT2B7, UGT8, UHMK1, UHRF1, UHRF2, UIMC1, ULK1, UMODL1-AS1, UMPS, UNC119, UNC119B, UNC13A, UNC13B, UNC45A,
UNC45B, UNC50, UNC5A, UNC5B, UNC5D, UNC93A, UNC93B1, UNCX, UNG, UNK, UNKL, UOX, UPF1, UPF3A, UPK3A, UPK3B, UPP1, UQCC1, UQCC2, UQCR10, UQCR11, UQCRB, UQCRC1, UQCRFS1, UQCRQ,
URB2, URGCP, URI1, URM1, UROD, UROS, USE1, USF1, USF2, USO1, USP1, USP10, USP12, USP14, USP15, USP16, USP21, USP22, USP28, USP29, USP3, USP30, USP34, USP35, USP36,
USP44, USP45, USP46, USP48, USP5, USP53, USP54, USP6NL, USPL1, UTF1, UTP11, UTP14A, UTP14C, UTP15, UTP18, UTP23, UTP25, UTP3, UTP4, UTP6, UTRN, UTY, UVRAG, UVSSA, UXS1,
VAC14, VAMP1, VAMP3, VAMP4, VAPA, VARS1, VARS2, VASP, VAT1, VAV1, VAV2, VAV3, VCF1, VCP, VCPKMT, VDAC1, VDAC2, VDAC3, VEGFA, VEPH1, VEZF1, VGLL2, VGLL4, VHL, VIP,
VIPAS39, VIPR2, VIRMA, VKORC1, VKORC1L1, VLDLR, VMA12, VMA22, VMAC, VMO1, VMP1, VOPP1, VPS11, VPS13C, VPS16, VPS18, VPS25, VPS26B, VPS26C, VPS29, VPS33B, VPS35, VPS35L, VPS36, VPS37B,
VPS37D, VPS41, VPS50, VPS52, VPS72, VPS9D1, VRK2, VRK3, VSNL1, VSTM2L, VSTM4, VSX1, VSX2, VTI1A, VWC2, VWDE, VWF, WAPL, WARS1, WARS2, WASF1, WASF2, WASF3, WASHC3, WBP1,
WBP11, WBP2, WBP4, WDCP, WDFY1, WDFY2, WDHD1, WDR11, WDR12, WDR18, WDR19, WDR24, WDR27, WDR3, WDR31, WDR33, WDR35, WDR36, WDR37, WDR38, WDR4, WDR41, WDR43, WDR45B, WDR46,
WDR48, WDR5, WDR53, WDR55, WDR70, WDR72, WDR74, WDR75, WDR77, WDR83, WDR89, WDSUB1, WEE1, WFDC3, WFIKKN2, WFS1, WHRN, WIF1, WIPF2, WIPI2, WLS, WNK1, WNK2, WNT1, WNT10A,
WNT10B, WNT11, WNT2, WNT2B, WNT5A, WNT6, WNT7B, WRAP53, WRAP73, WSB2, WT1, WT1-AS, WTAP, WWC2, WWOX, WWP2, XAB2, XBP1, XCL2, XKR3, XKR7, XKR8, XKR9, XPA, XPNPEP1,
XPNPEP3, XPO1, XPO4, XPO5, XPO6, XPO7, XPOT, XRCC1, XRCC3, XRCC4, XRCC5, XRCC6, XRN2, XRRA1, XTBD1, XXYLT1, XYLB, XYLT1, XYLT2, YAE1, YAF2, YAP1, YARS1, YARS2, YBEY,
YBX1, YBX3, YDJC, YIF1B, YIPF2, YIPF3, YJU2, YJU2B, YKT6, YME1L1, YOD1, YPEL3, YPEL4, YPEL5, YRDC, YTHDF1, YTHDF2, YWHAE, YWHAG, YWHAH, YWHAQ, YWHAZ, YY1, ZBED4, ZBED5,
ZBTB1, ZBTB10, ZBTB11, ZBTB12, ZBTB18, ZBTB2, ZBTB20, ZBTB21, ZBTB24, ZBTB26, ZBTB32, ZBTB35, ZBTB37, ZBTB38, ZBTB40, ZBTB41, ZBTB43, ZBTB44, ZBTB45, ZBTB5, ZBTB6, ZBTB7A, ZBTB7B, ZBTB8A, ZBTB9,
ZC3H10, ZC3H11A, ZC3H12A, ZC3H15, ZC3H3, ZC3H4, ZC3H6, ZC3H7A, ZC3H7B, ZC3H8, ZC3HAV1, ZC3HAV1L, ZC3HC1, ZC4H2, ZCCHC10, ZCCHC14, ZCCHC2, ZCCHC3, ZCCHC4, ZCCHC7, ZCCHC8, ZCRB1, ZCWPW1, ZCWPW2, ZDHHC1,
ZDHHC12, ZDHHC14, ZDHHC15, ZDHHC16, ZDHHC17, ZDHHC24, ZDHHC3, ZDHHC4, ZDHHC5, ZDHHC6, ZDHHC7, ZDHHC8, ZEB2, ZER1, ZFAND2A, ZFAND4, ZFAND6, ZFAT, ZFC3H1, ZFHX2, ZFP1, ZFP2, ZFP28, ZFP3, ZFP30,
ZFP36, ZFP36L1, ZFP36L2, ZFP41, ZFP42, ZFP62, ZFP64, ZFP91, ZFPL1, ZFPM1, ZFPM2, ZFR2, ZFX, ZFY, ZFYVE1, ZFYVE16, ZG16, ZGPAT, ZHX2, ZHX3, ZIC1, ZIC2, ZIC3, ZIC4, ZIC5,
ZIM2, ZKSCAN1, ZKSCAN3, ZKSCAN5, ZKSCAN8, ZMAT3, ZMAT5, ZMPSTE24, ZMYM1, ZMYM2, ZMYM6, ZMYND10, ZMYND12, ZMYND15, ZMYND19, ZMYND8, ZNF100, ZNF106, ZNF107, ZNF136, ZNF142, ZNF143, ZNF146, ZNF148, ZNF17,
ZNF175, ZNF18, ZNF184, ZNF189, ZNF197, ZNF2, ZNF202, ZNF205, ZNF207, ZNF208, ZNF213, ZNF219, ZNF222, ZNF223, ZNF224, ZNF225, ZNF226, ZNF230, ZNF234, ZNF236, ZNF239, ZNF24, ZNF25, ZNF250, ZNF254,
ZNF256, ZNF260, ZNF263, ZNF274, ZNF276, ZNF277, ZNF281, ZNF282, ZNF286A, ZNF296, ZNF3, ZNF316, ZNF317, ZNF32, ZNF322, ZNF322P1, ZNF324, ZNF334, ZNF337, ZNF34, ZNF341, ZNF343, ZNF345, ZNF346, ZNF35,
ZNF358, ZNF367, ZNF384, ZNF385A, ZNF385B, ZNF395, ZNF396, ZNF397, ZNF407, ZNF408, ZNF417, ZNF418, ZNF425, ZNF428, ZNF429, ZNF430, ZNF436, ZNF438, ZNF44, ZNF442, ZNF444, ZNF446, ZNF449, ZNF451, ZNF454,
ZNF471, ZNF473, ZNF473CR, ZNF48, ZNF493, ZNF496, ZNF502, ZNF507, ZNF513, ZNF517, ZNF518A, ZNF524, ZNF526, ZNF536, ZNF541, ZNF548, ZNF552, ZNF557, ZNF559, ZNF563, ZNF565, ZNF566, ZNF574, ZNF579, ZNF584,
ZNF585A, ZNF587, ZNF589, ZNF593, ZNF595, ZNF598, ZNF605, ZNF608, ZNF616, ZNF622, ZNF623, ZNF628, ZNF638, ZNF639, ZNF644, ZNF646, ZNF655, ZNF665, ZNF667, ZNF668, ZNF672, ZNF675, ZNF680, ZNF681, ZNF687,
ZNF688, ZNF689, ZNF696, ZNF699, ZNF7, ZNF704, ZNF705A, ZNF706, ZNF708, ZNF710, ZNF714, ZNF729, ZNF736, ZNF740, ZNF750, ZNF76, ZNF764, ZNF770, ZNF771, ZNF786, ZNF787, ZNF790, ZNF799, ZNF804A, ZNF830,
ZNF846, ZNF860, ZNF865, ZNF91, ZNF93, ZNFX1, ZNHIT1, ZNHIT2, ZNHIT6, ZNRD2, ZNRF2, ZP4, ZPBP, ZPLD1, ZPR1, ZRANB2, ZRANB3, ZSCAN10, ZSCAN20, ZSCAN22, ZSCAN25, ZSCAN26, ZSCAN5B, ZSWIM1, ZSWIM3,
ZSWIM5, ZSWIM9, ZUP1, ZWILCH, ZWINT, ZYG11B, ZZZ3
